Organism: Mus musculus
Source: Gene Ontology annotations
Aspect: molecular function
Evidence codes: IBA biological aspect of ancestor; IEA electronic annotation; ISO sequence orthology; ISS sequence or structural similarity

Genes annotated directly (6):
- Afg3l1 (AFG3-like AAA ATPase 1): enables, ISS
- Afg3l2 (AFG3-like AAA ATPase 2): enables, ISS
- Atad1 (ATPase family, AAA domain containing 1): enables, ISS; IEA
- Atp13a1 (ATPase type 13A1): enables, ISS; IBA; IEA; ISO
- Pex1 (peroxisomal biogenesis factor 1): enables, ISS; IEA; ISO
- Pex6 (peroxisomal biogenesis factor 6): enables, ISS; IEA; ISO

GO term: membrane protein dislocase activity
The activity of removing a protein from a membrane, by binding to a transmembrane helical fragment of a tail-anchored protein and releasing it from the the hydrophobic region of one or both lipid bilayers. The reaction is driven by ATP hydrolysis.
Identifier: GO:0140567
Parent terms: is a protein carrier activity; is a ATP-dependent activity
